persistence of paternal mitochondria WBPhenotype:0002122
Caenorhabditis elegans, WormEnrichr library Phenotypes WormBase 2018

Set type: genes associated with a phenotype

Genes (16):
- vha-13 (V-type proton ATPase catalytic subunit A)
- rpn-10 (26S proteasome non-ATPase regulatory subunit 4)
- pgp-2 (ABC-type xenobiotic transporter)
- vha-5 (V-type proton ATPase 116 kDa subunit a 2)
- rad-23 (UV excision repair protein RAD23)
- lgg-3 (Ubiquitin-like protein atg-12)
- atg-13 (Autophagy-related protein 13 homolog)
- vha-1 (V-type proton ATPase 16 kDa proteolipid subunit c 1)
- vha-12 (V-type proton ATPase subunit B 1)
- R07B1.9 (uncharacterized protein)
- vha-2 (V-type proton ATPase 16 kDa proteolipid subunit c 3)
- lgg-1 (Protein lgg-1)
- B0336.7 (THAP-type domain-containing protein)
- rgs-5 (RGS domain-containing protein;Regulator of G-protein signaling rgs-5)
- bec-1 (Beclin homolog)
- glo-4 (X-linked retinitis pigmentosa GTPase regulator homolog)
